Compound: DOMOIC ACID
Species: Homo sapiens
Database: Probes & Drugs

Targets (10):
- AMPC: biochemical pActivity 4.3
- FBXO3 (F-box protein 3): biochemical pActivity 4.75
- GRIA4 (glutamate ionotropic receptor AMPA type subunit 4): biochemical pActivity 5.69
- GRIK1 (glutamate ionotropic receptor kainate type subunit 1): agonist; biochemical pActivity 8.96
- GRIK2 (glutamate ionotropic receptor kainate type subunit 2): agonist; biochemical pActivity 7.74
- GRIK3 (glutamate ionotropic receptor kainate type subunit 3): agonist; biochemical pActivity 8.31
- GRIK4 (glutamate ionotropic receptor kainate type subunit 4): agonist
- GRIK5 (glutamate ionotropic receptor kainate type subunit 5): agonist
- KMT2A (lysine methyltransferase 2A): biochemical pActivity 4.45
- MEN1 (menin 1): biochemical pActivity 4.45
